Organism: Homo sapiens
Source: miEAA, miRWalk GO mature

microRNAs (17):
hsa-let-7b-5p, hsa-miR-1-3p, hsa-miR-124-3p, hsa-miR-155-5p, hsa-miR-1914-5p, hsa-miR-192-5p, hsa-miR-215-5p, hsa-miR-26b-5p, hsa-miR-296-5p, hsa-miR-30a-5p, hsa-miR-31-5p, hsa-miR-335-5p, hsa-miR-378a-3p, hsa-miR-423-3p, hsa-miR-7-5p, hsa-miR-760, hsa-miR-877-3p

microRNA set: GO0032585 multivesicular body membrane
